Phenotype: Hypotonia
Organism: Homo sapiens
Source: Human Phenotype Ontology gene annotations (part 2 of 5)
Further genes annotated only to more specific terms: 449
Hypotonia is an abnormally low muscle tone (the amount of tension or resistance to movement in a muscle). Even when relaxed, muscles have a continuous and passive partial contraction which provides some resistance to passive stretching. Hypotonia thus manifests as diminished resistance to passive stretching. Hypotonia is not the same as muscle weakness, although the two conditions can co-exist.
Identifier: HP:0001252
Synonyms: Low muscle tone; Low or weak muscle tone; Muscle hypotonia; Muscular hypotonia
Parent terms: is a Abnormal muscle tone
Child terms with annotated genes: Facial hypotonia (57); Generalized hypotonia (700); Neonatal hypotonia (202); Severe muscular hypotonia (70); Axial hypotonia (364); Floppy infant (205); Appendicular hypotonia (27); Oral motor hypotonia (3); Frog-leg posture (3)

Genes with this phenotype in their diseases, continued:
- COG7: COG7-congenital disorder of glycosylation (OMIM:608779, 3/3); COG7-CDG (ORPHA:79333, very frequent)
- SRPK3: intellectual developmental disorder, X-linked 114 (OMIM:301134, 1/4)
- VIPAS39: arthrogryposis, renal dysfunction, and cholestasis 2 (OMIM:613404); Arthrogryposis-renal dysfunction-cholestasis syndrome (ORPHA:2697, occasional)
- UBE3A (ubiquitin protein ligase E3A): Angelman syndrome (OMIM:105830); 15q11q13 microduplication syndrome (ORPHA:238446, very frequent)
- NRAS: Noonan syndrome (ORPHA:648, frequent); Linear nevus sebaceus syndrome (ORPHA:2612, very frequent)
- CBY1: Isolated Joubert syndrome (ORPHA:475, very frequent)
- RNF216: Cerebellar ataxia-hypogonadism syndrome (ORPHA:1173, frequent)
- FARS2: combined oxidative phosphorylation defect type 14 (OMIM:614946)
- RRAS2: noonan syndrome 12 (OMIM:618624, 1/9); Noonan syndrome (ORPHA:648, frequent)
- KIT: Piebaldism (ORPHA:2884, occasional)
- ATP5F1D: Isolated ATP synthase deficiency (ORPHA:254913, frequent)
- KDM4B: intellectual developmental disorder, autosomal dominant 65 (OMIM:619320, 2/3)
- ZMYND11: intellectual developmental disorder, autosomal dominant 30, with speech delay and behavioral abnormalities (OMIM:616083, 5/6)
- FOXF1: alveolar capillary dysplasia with misalignment of pulmonary veins (OMIM:265380, 1/37)
- DGCR2: velocardiofacial syndrome (OMIM:192430, 29/38)
- TIMMDC1: mitochondrial complex I deficiency, nuclear type 31 (OMIM:618251, 3/3); Isolated complex I deficiency (ORPHA:2609, very frequent)
- TMEM216: Joubert syndrome 2 (OMIM:608091, 13/13); Joubert syndrome with oculorenal defect (ORPHA:2318, very frequent); Orofaciodigital syndrome type 6 (ORPHA:2754, frequent)
- TELO2 (telomere maintenance 2): TELO2-related intellectual disability-neurodevelopmental disorder (OMIM:616954, 4/6)
- COQ4 (coenzyme Q4): neonatal encephalomyopathy-cardiomyopathy-respiratory distress syndrome (OMIM:616276, 1/1)
- SATB1: developmental delay with dysmorphic facies and dental anomalies (OMIM:619228, 28/37); KOHLSCHUTTER-TONZ SYNDROME-LIKE (OMIM:619229, 17/35)
- METTL23: intellectual developmental disorder, autosomal recessive 44 (OMIM:615942, 1/3)
- UFSP2: developmental and epileptic encephalopathy 106 (OMIM:620028, 7/8)
- ASPA: Mild Canavan disease (ORPHA:314918, occasional); Severe Canavan disease (ORPHA:314911, very frequent); Canavan disease (OMIM:271900)
- CACNA2D1: developmental and epileptic encephalopathy 110 (OMIM:620149, 2/2)
- DAGLA: benign paroxysmal tonic upgaze of childhood with ataxia (OMIM:168885, 9/9)
- MLH1: Lynch syndrome (ORPHA:144, frequent)
- ALG2: congenital myasthenic syndrome 14 (OMIM:616228, 3/5)
- MYO1H: Congenital central hypoventilation syndrome (ORPHA:661, occasional); central hypoventilation syndrome, congenital, 2, and autonomic dysfunction (OMIM:619482, 1/3)
- PEX16: Infantile Refsum disease (ORPHA:772, frequent); Neonatal adrenoleukodystrophy (ORPHA:44, very frequent)
- NDUFV1: mitochondrial complex I deficiency, nuclear type 4 (OMIM:618225, 3/3); Isolated complex I deficiency (ORPHA:2609, very frequent)
- SNF8: developmental and epileptic encephalopathy 115 (OMIM:620783, 2/2)
- TMEM126B: Isolated complex I deficiency (ORPHA:2609, very frequent)
- GFER (growth factor, augmenter of liver regeneration): Congenital cataract-progressive muscular hypotonia-hearing loss-developmental delay syndrome (ORPHA:330054, frequent)
- RREB1: 22q11.2 deletion syndrome (ORPHA:567, very frequent)
- AP1G1: Usmani-Riazuddin syndrome, autosomal recessive (OMIM:619548, 3/3); Usmani-Riazuddin syndrome, autosomal dominant (OMIM:619467, 6/7)
- GMPPA: alacrima, achalasia, and impaired intellectual development syndrome (OMIM:615510, 5/12); Triple A syndrome (ORPHA:869, occasional)
- SMARCA4: intellectual disability, autosomal dominant 16 (OMIM:614609, 8/11)
- ANTXR2: Infantile systemic hyalinosis (ORPHA:2176, very frequent)
- GP1BB (glycoprotein Ib platelet subunit beta): 22q11.2 deletion syndrome (ORPHA:567, very frequent)
- ELAC2: combined oxidative phosphorylation defect type 17 (OMIM:615440, 3/5)
- KAT6B: genitopatellar syndrome (OMIM:606170); blepharophimosis - intellectual disability syndrome, SBBYS type (OMIM:603736, 16/19); Blepharophimosis-intellectual disability syndrome, SBBYS type (ORPHA:3047, very frequent)
- PPP2R5C: Houge-Janssens syndrome 4 (OMIM:621185, 4/4)
- FBN1: Neonatal Marfan syndrome (ORPHA:284979, frequent); progeroid and marfanoid aspect-lipodystrophy syndrome (OMIM:616914, 1/1); Shprintzen-Goldberg syndrome (ORPHA:2462, very frequent)
- BRWD3: intellectual developmental disorder, X-linked 93 (OMIM:300659, 2/10)
- DST: lethal congenital contracture syndrome 12 (OMIM:621511, 2/2); congenital myopathy 29 (OMIM:621510, 15/15); hereditary sensory and autonomic neuropathy type 6 (OMIM:614653, 3/3)
- PDHA1: pyruvate dehydrogenase E1-alpha deficiency (OMIM:312170, 11/12); Pyruvate dehydrogenase E1-alpha deficiency (ORPHA:79243, occasional)
- PTDSS1 (phosphatidylserine synthase 1): Lenz-Majewski hyperostotic dwarfism (OMIM:151050); Lenz-Majewski hyperostotic dysplasia (ORPHA:2658, occasional)
- ZNF592: CAMOS syndrome (ORPHA:83472, very frequent)
- TSPOAP1: Autosomal recessive dopa-responsive dystonia (ORPHA:101150, frequent)
- INTS1: neurodevelopmental disorder with cataracts, poor growth, and dysmorphic facies (OMIM:618571, 5/5)
- PIGV: hyperphosphatasia with impaired intellectual development syndrome 1 (OMIM:239300, 5/5)
- PROKR2: Kallmann syndrome (ORPHA:478, occasional)
- SPTBN4: neurodevelopmental disorder with hypotonia, neuropathy, and deafness (OMIM:617519, 1/1)
- MTR: methylcobalamin deficiency type cblG (OMIM:250940, 3/4)
- SH3PXD2B: Frank-Ter Haar syndrome (OMIM:249420, 1/1)
- OFD1 (OFD1 centriole and centriolar satellite protein): Orofaciodigital syndrome type 6 (ORPHA:2754, frequent); Joubert syndrome 10 (OMIM:300804, 1/1); Isolated Joubert syndrome (ORPHA:475, very frequent); 1 more
- MCCC2 (methylcrotonyl-CoA carboxylase subunit 2): 3-methylcrotonyl-CoA carboxylase 2 deficiency (OMIM:210210); 3-methylcrotonyl-CoA carboxylase deficiency (ORPHA:6, very frequent)
- WNK1 (WNK lysine deficient protein kinase 1): neuropathy, hereditary sensory and autonomic, type 2A (OMIM:201300)
- BUB3: Mosaic variegated aneuploidy syndrome (ORPHA:1052, occasional)
- CUBN: Imerslund-Gräsbeck syndrome (ORPHA:35858, occasional)
- TMEM270: Williams syndrome (ORPHA:904, frequent)
- CLPB: 3-methylglutaconic aciduria-neonatal cataract-neurologic involvement-congenital neutropenia syndrome (ORPHA:445038, frequent); 3-methylglutaconic aciduria type 7a (OMIM:619835, 5/6); 3-methylglutaconic aciduria, type VIIB (OMIM:616271, 3/5)
- PTS: 6-pyruvoyl-tetrahydropterin synthase deficiency (ORPHA:13, frequent)
- SNIP1: psychomotor retardation, epilepsy, and craniofacial dysmorphism (OMIM:614501, 35/35)
- ATP6V1E1: autosomal recessive cutis laxa type 2C (OMIM:617402, 3/3)
- TOGARAM1: Isolated Joubert syndrome (ORPHA:475, very frequent)
- SLC33A1: Huppke-Brendel syndrome (OMIM:614482)
- PDPN: 1p36 deletion syndrome (ORPHA:1606, very frequent)
- CC2D2A: Joubert syndrome with oculorenal defect (ORPHA:2318, very frequent); Joubert syndrome with hepatic defect (ORPHA:1454, very frequent)
- RFC4: Morimoto-Ryu-Malicdan neuromuscular syndrome (OMIM:621010, 5/8)
- TRA2B: Ramond-Elliott neurodevelopmental syndrome (OMIM:621421, 5/6)
- MAN2B2: Congenital disorder of glycosylation, type 1EE (OMIM:621140, 1/1)
- ETFA (electron transfer flavoprotein subunit alpha): multiple acyl-CoA dehydrogenase deficiency (OMIM:231680)
- IMPDH1: Leber congenital amaurosis (ORPHA:65, frequent)
- PAFAH1B1: 17p13.3 microduplication syndrome (ORPHA:217385, very frequent)
- DYNC1H1 (dynein cytoplasmic 1 heavy chain 1): cortical dysplasia, complex, with other brain malformations 13 (OMIM:614563, 1/1)
- DLG3: intellectual developmental disorder, X-linked 90 (OMIM:300850, 3/8)
- NBEA: neurodevelopmental disorder with or without early-onset generalized epilepsy (OMIM:619157, 8/24)
- EIF2AK2: leukoencephalopathy, developmental delay, and episodic neurologic regression syndrome (OMIM:618877, 7/9)
- CPS1: Carbamoyl-phosphate synthetase 1 deficiency (ORPHA:147, very frequent)
- NUP214: encephalopathy, acute, infection-induced, susceptibility to, 9 (OMIM:618426, 1/3)
- NEUROG1: cranial dysinnervation disorder, congenital, with absent corneal reflex and developmental delay (OMIM:620469, 1/1)
- FAAP100: Fanconi anemia complementation group X (OMIM:621258, 2/2)
- SCN1A: Epilepsy with myoclonic-atonic seizures (ORPHA:1942, very rare); Epilepsy of infancy with migrating focal seizures (ORPHA:293181, frequent); Genetic epilepsy with febrile seizure plus (ORPHA:36387, occasional); 1 more
- LAGE3: Galloway-Mowat syndrome (ORPHA:2065, occasional); Galloway-Mowat syndrome 2, X-linked (OMIM:301006, 2/3)
- QARS1: diffuse cerebral and cerebellar atrophy - intractable seizures - progressive microcephaly syndrome (OMIM:615760, 3/4)
- PRX: Charcot-Marie-Tooth disease type 3 (OMIM:145900)
- NAPB: developmental and epileptic encephalopathy 107 (OMIM:620033, 1/1)
- IQSEC2: Severe intellectual disability-progressive postnatal microcephaly-midline stereotypic hand movements syndrome (ORPHA:397933, frequent)
- VWA1: neuronopathy, distal hereditary motor, autosomal recessive 7 (OMIM:619216, 1/17)
- TRIM2: Charcot-Marie-Tooth disease type 2R (OMIM:615490, 1/1)
- ATP9A: neurodevelopmental disorder with poor growth and behavioral abnormalities (OMIM:620242, 3/3)
- CPLX1: Wolf-Hirschhorn syndrome (ORPHA:280, very frequent); developmental and epileptic encephalopathy, 63 (OMIM:617976, 3/3)
- NCAPG2: Khan-Khan-Katsanis syndrome (OMIM:618460, 1/2)
- PGAP2: hyperphosphatasia with impaired intellectual development syndrome 3 (OMIM:614207, 4/5)
- ALMS1: Leber congenital amaurosis (ORPHA:65, frequent)
- KCNAB2: 1p36 deletion syndrome (ORPHA:1606, very frequent)
- MAP2K2: cardiofaciocutaneous syndrome 4 (OMIM:615280, 1/1); cardiofaciocutaneous syndrome 1 (OMIM:115150, 14/19); Cardiofaciocutaneous syndrome (ORPHA:1340, very frequent)
- LBR: regressive spondylometaphyseal dysplasia (OMIM:618019, 1/2)
- BMP2 (bone morphogenetic protein 2): short stature, facial dysmorphism, and skeletal anomalies with or without cardiac anomalies 1 (OMIM:617877, 3/11); 20p12.3 microdeletion syndrome (ORPHA:261295, occasional)
- AEBP1: Classical-like Ehlers-Danlos syndrome type 2 (ORPHA:536532, occasional); Ehlers-Danlos syndrome, classic-like, 2 (OMIM:618000, 2/4)
- DPH5: neurodevelopmental disorder with short stature, prominent forehead, and feeding difficulties (OMIM:620070, 4/5)
- DGCR6: velocardiofacial syndrome (OMIM:192430, 29/38)
- SPOUT1: neurodevelopmental disorder with poor growth, seizures, and brain abnormalities (OMIM:621154, 8/10)
- EFNB1: Craniofrontonasal dysplasia (ORPHA:1520, frequent); craniofrontonasal syndrome (OMIM:304110)
- KAT6A: autosomal dominant intellectual disability-craniofacial anomalies-cardiac defects syndrome (OMIM:616268, 3/4)
- ATP2B1: intellectual developmental disorder, autosomal dominant 66 (OMIM:619910, 2/12)
- POC1A: short stature-onychodysplasia-facial dysmorphism-hypotrichosis syndrome (OMIM:614813, 1/5)
- KATNIP: Isolated Joubert syndrome (ORPHA:475, very frequent)
- SLC25A1: D,L-2-hydroxyglutaric aciduria (OMIM:615182, 10/10)
- DHPS (deoxyhypusine synthase): neurodevelopmental disorder with seizures and speech and walking impairment (OMIM:618480, 5/5)
- YRDC: Galloway-Mowat syndrome 10 (OMIM:619609, 1/3); Galloway-Mowat syndrome (ORPHA:2065, occasional)
- CDKN1C: IMAGe syndrome (ORPHA:85173, very frequent)
- GTF2I: Williams syndrome (ORPHA:904, frequent)
- SUFU: Joubert syndrome 32 (OMIM:617757, 3/4); Isolated Joubert syndrome (ORPHA:475, very frequent)
- DPAGT1: DPAGT1-congenital disorder of glycosylation (OMIM:608093, 1/1); congenital myasthenic syndrome 13 (OMIM:614750)
- ARFGEF2: periventricular heterotopia with microcephaly, autosomal recessive (OMIM:608097)
- GUSB: Mucopolysaccharidosis type 7 (ORPHA:584, frequent)
- DDOST: DDOST-congenital disorder of glycosylation (OMIM:614507, 1/1)
- PLOD1: Kyphoscoliotic Ehlers-Danlos syndrome due to lysyl hydroxylase 1 deficiency (ORPHA:1900, very frequent); Ehlers-Danlos syndrome, kyphoscoliotic type 1 (OMIM:225400, 1/1)
- TRMU: acute infantile liver failure due to synthesis defect of mtDNA-encoded proteins (OMIM:613070)
- TMEM63B (transmembrane protein 63B): developmental and epileptic encephalopathy 118 (OMIM:621250, 1/1)
- PPP1CB: Noonan syndrome-like disorder with loose anagen hair 2 (OMIM:617506, 6/12)
- NDUFAF2: mitochondrial complex I deficiency, nuclear type 10 (OMIM:618233, 1/1); Isolated complex I deficiency (ORPHA:2609, very frequent)
- CLCNKA: Bartter disease type 4B (OMIM:613090); Bartter syndrome type 4 (ORPHA:89938, frequent)
- PPP3CA (protein phosphatase 3 catalytic subunit alpha): developmental and epileptic encephalopathy 91 (OMIM:617711, 4/6)
- ALG8: ALG8-congenital disorder of glycosylation (OMIM:608104, 3/3); ALG8-CDG (ORPHA:79325, very frequent)
- TCTN1: Isolated Joubert syndrome (ORPHA:475, very frequent)
- NDUFAF5: Isolated complex I deficiency (ORPHA:2609, very frequent)
- RAD21 (RAD21 cohesin complex component): Trichorhinophalangeal syndrome type 2 (ORPHA:502, occasional); Cornelia de Lange syndrome (ORPHA:199, occasional)
- COL4A2 (collagen type IV alpha 2 chain): autosomal recessive brain small vessel disease 2B (OMIM:621414, 1/1)
- CDK13 (cyclin dependent kinase 13): congenital heart defects, dysmorphic facial features, and intellectual developmental disorder (OMIM:617360, 3/7)
- ZBTB20: Primrose syndrome (OMIM:259050, 11/14)
- KCNH1: Zimmermann-Laband syndrome 1 (OMIM:135500, 14/16); Temple-Baraitser syndrome (OMIM:611816, 6/6)
- ATP5F1A: combined oxidative phosphorylation deficiency 22 (OMIM:616045, 2/2); Isolated ATP synthase deficiency (ORPHA:254913, frequent)
- HNRNPC: intellectual developmental disorder, autosomal dominant 74 (OMIM:620688, 7/12)
- RPGRIP1L: Joubert syndrome with renal defect (ORPHA:220497, very frequent); Joubert syndrome with hepatic defect (ORPHA:1454, very frequent)
- H4C11: Tessadori-van Haaften neurodevelopmental syndrome 2 (OMIM:619759, 1/1)
- DHFR: constitutional megaloblastic anemia with severe neurologic disease (OMIM:613839)
- TSEN2: pontocerebellar hypoplasia type 2B (OMIM:612389)
- HNRNPK: Au-Kline syndrome (OMIM:616580, 1/2); Neurodevelopmental disorder-craniofacial dysmorphism-cardiac defect-skeletal anomalies syndrome due to a point mutation (ORPHA:453504, very frequent); Neurodevelopmental disorder-craniofacial dysmorphism-cardiac defect-skeletal anomalies syndrome due to 9q21.3 microdeletion (ORPHA:352665, very frequent)
- NEDD4L: periventricular nodular heterotopia 7 (OMIM:617201, 2/7)
- GTF3C3 (general transcription factor IIIC subunit 3): neurodevelopmental disorder with dysmorphic facies, brain anomalies, and seizures (OMIM:621201, 4/5)
- ETHE1: ethylmalonic encephalopathy (OMIM:602473, 7/8)
- POMGNT2: Walker-Warburg syndrome (ORPHA:899, very frequent); muscular dystrophy-dystroglycanopathy (congenital with brain and eye anomalies), type a, 8 (OMIM:614830, 3/5)
- NDUFB9: mitochondrial complex I deficiency, nuclear type 24 (OMIM:618245, 1/1); Isolated complex I deficiency (ORPHA:2609, very frequent)
- SMC1A: Cornelia de Lange syndrome (ORPHA:199, occasional); Atypical Rett syndrome (ORPHA:3095, frequent)
- HSD17B4: d-bifunctional protein deficiency (OMIM:261515, 2/2)
- FBXO28 (F-box protein 28): developmental and epileptic encephalopathy 100 (OMIM:619777, 1/1)
- EFEMP1: cutis laxa, autosomal recessive, type 1d (OMIM:620780, 2/4)
- KCNC3: spinocerebellar ataxia type 13 (OMIM:605259)
- SOS1: Noonan syndrome (ORPHA:648, frequent)
- ASNS: congenital microcephaly - severe encephalopathy - progressive cerebral atrophy syndrome (OMIM:615574, 1/2)
- TAF4: intellectual developmental disorder, autosomal dominant 73 (OMIM:620450, 1/1)
- EXOSC8: Pontocerebellar hypoplasia type 1 (ORPHA:2254, very frequent)
- MPDZ: hydrocephalus, nonsyndromic, autosomal recessive 2 (OMIM:615219, 1/4)
- ARMC9: Joubert syndrome 30 (OMIM:617622); Isolated Joubert syndrome (ORPHA:475, very frequent)
- SCN8A: cognitive impairment with or without cerebellar ataxia (OMIM:614306, 1/3); developmental and epileptic encephalopathy, 13 (OMIM:614558, 4/7)
- DOT1L: Nil-Deshwar neurodevelopmental syndrome (OMIM:621265, 5/9)
- CCT3: neurodevelopmental disorder with speech or visual impairment and brain hypomyelination (OMIM:621034, 1/1)
- RET: Haddad syndrome (ORPHA:99803, frequent); multiple endocrine neoplasia type 2B (OMIM:162300)
- REEP1: spinal muscular atrophy, distal, autosomal recessive, 6 (OMIM:620011, 1/1)
- MAN1B1 (mannosidase alpha class 1B member 1): Rafiq syndrome (OMIM:614202, 15/19)
- AIPL1: Leber congenital amaurosis (ORPHA:65, frequent)
- ITCH: syndromic multisystem autoimmune disease due to ITCH deficiency (OMIM:613385, 1/1)
- MUTYH (mutY DNA glycosylase): Familial colorectal cancer Type X (ORPHA:440437, frequent)
- TH: Autosomal recessive dopa-responsive dystonia (ORPHA:101150, frequent)
- GLUL: developmental and epileptic encephalopathy 116 (OMIM:620806, 9/9); congenital brain dysgenesis due to glutamine synthetase deficiency (OMIM:610015, 1/2)
- SLC37A4: congenital disorder of glycosylation, type IIw (OMIM:619525, 1/1)
- AFG2B (AAA ATPase AFG2B): neurodevelopmental disorder with hearing loss and spasticity (OMIM:619616, 13/17)
- TPI1: triosephosphate isomerase deficiency (OMIM:615512, 1/2); Triose phosphate-isomerase deficiency (ORPHA:868, very frequent)
- ROBO3: Horizontal gaze palsy with progressive scoliosis (ORPHA:2744, frequent)
- CRNKL1: progressive microcephaly with simplified gyral pattern and cerebellar hypoplasia (OMIM:621436, 1/1)
- KCNMA1: generalized epilepsy-paroxysmal dyskinesia syndrome (OMIM:609446, 1/2)
- IARS2: cataract-growth hormone deficiency-sensory neuropathy-sensorineural hearing loss-skeletal dysplasia syndrome (OMIM:616007, 1/1)
- NCF1: Williams syndrome (ORPHA:904, frequent)
- RELN: Norman-Roberts syndrome (OMIM:257320, 6/6)
- RFT1: RFT1-CDG (ORPHA:244310, obligate); RFT1-congenital disorder of glycosylation (OMIM:612015, 4/4)
- POLR1A (RNA polymerase I subunit A): leukodystrophy, hypomyelinating, 27 (OMIM:620675, 1/4); acrofacial dysostosis Cincinnati type (OMIM:616462, 10/17)
- COL11A1: Stickler syndrome type 2 (OMIM:604841, 1/1)
- BMP4: microphthalmia with brain and digit anomalies (OMIM:607932)
- ATP6V1B2: Zimmermann-Laband syndrome 2 (OMIM:616455, 2/2)
- UPF3B (UPF3B regulator of nonsense mediated mRNA decay): Lujan-Fryns syndrome (ORPHA:776, very frequent); intellectual developmental disorder, X-linked, syndromic 14 (OMIM:300676, 3/11)
- BUB1: Mosaic variegated aneuploidy syndrome (ORPHA:1052, occasional)
- CHD2 (chromodomain helicase DNA binding protein 2): Epilepsy with myoclonic-atonic seizures (ORPHA:1942, very rare)
- PIK3CG: immunodeficiency 97 with autoinflammation (OMIM:619802, 1/1)
- FUT8: congenital disorder of glycosylation with defective fucosylation 1 (OMIM:618005, 3/3)
- EPG5: neurodevelopmental disorder with parkinsonism or other movement abnormalities (OMIM:621506, 15/15); Vici syndrome (ORPHA:1493, very frequent); Vici syndrome (OMIM:242840, 17/27)
- NDUFAF1: mitochondrial complex I deficiency, nuclear type 11 (OMIM:618234, 1/1); Isolated complex I deficiency (ORPHA:2609, very frequent)
- RDH12: Leber congenital amaurosis (ORPHA:65, frequent)
- UPB1: Beta-ureidopropionase deficiency (ORPHA:65287, frequent); beta-ureidopropionase deficiency (OMIM:613161, 1/4)
- MYO5A: Neuroectodermal melanolysosomal disease (ORPHA:33445, very frequent); Griscelli syndrome type 1 (OMIM:214450, 2/5)
- BCKDK: branched-chain keto acid dehydrogenase kinase deficiency (OMIM:614923, 5/17)
- CPT2: carnitine palmitoyl transferase II deficiency, neonatal form (OMIM:608836, 1/1)
- ARL13B (ARF like GTPase 13B): Isolated Joubert syndrome (ORPHA:475, very frequent); Joubert syndrome 8 (OMIM:612291, 4/4)
- ITGA7: Congenital fiber-type disproportion myopathy (ORPHA:2020, very frequent); congenital muscular dystrophy due to integrin alpha-7 deficiency (OMIM:613204, 1/3)
- MTO1: mitochondrial hypertrophic cardiomyopathy with lactic acidosis due to MTO1 deficiency (OMIM:614702, 1/3); Mitochondrial hypertrophic cardiomyopathy with lactic acidosis due to MTO1 deficiency (ORPHA:314637, frequent)
- RNU4-2: neurodevelopmental disorder with hypotonia, brain anomalies, distinctive facies, and absent language (OMIM:620851, 42/48)
- SUCLG1: mitochondrial DNA depletion syndrome 9 (OMIM:245400, 3/3)
- PTPMT1: neurodevelopmental disorder with ataxia and brain abnormalities (OMIM:621199, 1/6)
- TMEM138: Joubert syndrome with oculorenal defect (ORPHA:2318, very frequent)
- VPS33A: mucopolysaccharidosis-plus syndrome (OMIM:617303, 5/5); Mucopolysaccharidosis-like syndrome with congenital heart defects and hematopoietic disorders (ORPHA:505248, occasional)
- SV2A: developmental and epileptic encephalopathy 113 (OMIM:620772, 2/2)
- ARX: intellectual disability, X-linked, with or without seizures, ARX-related (OMIM:300419, 1/4); X-linked lissencephaly with abnormal genitalia (ORPHA:452, frequent); X-linked lissencephaly with abnormal genitalia (OMIM:300215)
- TMCO1: craniofacial dysmorphism, skeletal anomalies, and impaired intellectual development 1 (OMIM:213980, 11/11)
- KDM6A: Kabuki syndrome (ORPHA:2322, frequent); Kabuki syndrome 2 (OMIM:300867); Kabuki syndrome 1 (OMIM:147920, 22/32)
- CLCN3: neurodevelopmental disorder with hypotonia and brain abnormalities (OMIM:619512, 7/9)
- TRRAP: developmental delay with or without dysmorphic facies and autism (OMIM:618454, 8/24)
- NEU1: Sialidosis type 1 (ORPHA:812, frequent); Congenital sialidosis type 2 (ORPHA:93400, frequent); sialidosis type 2 (OMIM:256550)
- EIF4A2: neurodevelopmental disorder with hypotonia and speech delay, with or without seizures (OMIM:620455, 14/14)
- CLTRN: Hartnup disease (ORPHA:2116, very frequent)
- EIF2AK1: leukoencephalopathy, motor delay, spasticity, and dysarthria syndrome (OMIM:618878, 1/1)
- NUP107: Galloway-Mowat syndrome (ORPHA:2065, occasional)
- MAP2K1: cardiofaciocutaneous syndrome 3 (OMIM:615279, 3/3); cardiofaciocutaneous syndrome 1 (OMIM:115150, 14/19); Cardiofaciocutaneous syndrome (ORPHA:1340, very frequent)
- GPAA1: glycosylphosphatidylinositol biosynthesis defect 15 (OMIM:617810, 10/10)
- PLPBP: epilepsy, early-onset, vitamin B6-dependent (OMIM:617290, 1/7)
- RERE: RERE-related neurodevelopmental syndrome (ORPHA:494344, frequent); neurodevelopmental disorder with or without anomalies of the brain, eye, or heart (OMIM:616975, 4/10); 1p36 deletion syndrome (ORPHA:1606, very frequent)
- PHIP: PHIP-related behavioral problems-intellectual disability-obesity-dysmorphic features syndrome (ORPHA:589905, frequent); PHIP-related behavioral problems-intellectual disability-obesity-dysmorphic features syndrome (OMIM:617991, 2/2)
- VDR: vitamin D-dependent rickets, type 2A (OMIM:277440)
- ATP6AP1: immunodeficiency 47 (OMIM:300972, 1/1)
- STX11: familial hemophagocytic lymphohistiocytosis 4 (OMIM:603552)
- TSHB: Isolated thyroid-stimulating hormone deficiency (ORPHA:90674, occasional); isolated thyroid-stimulating hormone deficiency (OMIM:275100)
- MED12: Lujan-Fryns syndrome (ORPHA:776, very frequent); blepharophimosis - intellectual disability syndrome, MKB type (OMIM:300895, 3/5); FG syndrome 1 (OMIM:305450, 9/10)
- COG8: COG8-congenital disorder of glycosylation (OMIM:611182, 3/3)
- PIK3CA: Megalencephaly-capillary malformation-polymicrogyria syndrome (ORPHA:60040, frequent); Lynch syndrome (ORPHA:144, frequent); megalencephaly-capillary malformation-polymicrogyria syndrome (OMIM:602501)
- RFX7 (regulatory factor X7): intellectual developmental disorder, autosomal dominant 71, with behavioral abnormalities (OMIM:620330, 5/27)
- DOHH: neurodevelopmental disorder with microcephaly, cerebral atrophy, and visual impairment (OMIM:620066, 5/5)
- PACSIN3 (protein kinase C and casein kinase substrate in neurons 3): congenital myopathy 27 (OMIM:621343, 1/2)
- ATXN2: spinocerebellar ataxia type 2 (OMIM:183090)
- SPTBN1: developmental delay, impaired speech, and behavioral abnormalities (OMIM:619475, 8/22)
- SLC12A6: agenesis of the corpus callosum with peripheral neuropathy (OMIM:218000, 2/3)
- COX10: mitochondrial complex IV deficiency, nuclear type 1 (OMIM:220110, 2/2)
- TRIP12: Clark-Baraitser syndrome (OMIM:617752, 1/2)
- MAN2C1: congenital disorder of deglycosylation 2 (OMIM:619775, 1/5)
- NADK2: progressive encephalopathy with leukodystrophy due to DECR deficiency (OMIM:616034, 1/1)
- TMEM163: leukodystrophy, hypomyelinating, 25 (OMIM:620243, 5/6)
- PIGO: hyperphosphatasia with impaired intellectual development syndrome 2 (OMIM:614749, 3/3)
- KCNE5: Alport syndrome-intellectual disability-midface hypoplasia-elliptocytosis syndrome (ORPHA:86818, frequent)
- ZMIZ1: neurodevelopmental disorder with dysmorphic facies and distal skeletal anomalies (OMIM:618659, 10/16)
- NAA60: basal ganglia calcification, idiopathic, 9, autosomal recessive (OMIM:620786, 1/10)
- NELFA: Wolf-Hirschhorn syndrome (ORPHA:280, very frequent)
- RAB3GAP2: Martsolf syndrome 1 (OMIM:212720, 2/3); Warburg micro syndrome 2 (OMIM:614225, 1/1); Micro syndrome (ORPHA:2510, very frequent)
- NEXMIF: Epilepsy with myoclonic-atonic seizures (ORPHA:1942, very rare); X-linked intellectual disability, Cantagrel type (OMIM:300912, 2/2)
- SYNE1: arthrogryposis multiplex congenita 3, myogenic type (OMIM:618484, 2/2); Autosomal dominant Emery-Dreifuss muscular dystrophy (ORPHA:98853, occasional)
- FH: Fumaric aciduria (ORPHA:24, frequent); fumaric aciduria (OMIM:606812, 1/2)
- MT-TL2: Alternating hemiplegia of childhood (ORPHA:2131, occasional)
- AGA (aspartylglucosaminidase): aspartylglucosaminuria (OMIM:208400)
- SELENON: rigid spine muscular dystrophy 1 (OMIM:602771); Congenital fiber-type disproportion myopathy (ORPHA:2020, very frequent)
- RFXAP: MHC class II deficiency 4 (OMIM:620817, 2/3)
- VAC14: striatonigral degeneration, childhood-onset (OMIM:617054, 1/2)
- CARS2: combined oxidative phosphorylation defect type 27 (OMIM:616672, 1/1)
- CNTNAP1: lethal congenital contracture syndrome 7 (OMIM:616286); Hypomyelination neuropathy-arthrogryposis syndrome (ORPHA:2680, very frequent)
- MSL2: Karayol-Borroto-Haghshenas neurodevelopmental syndrome (OMIM:620985, 4/4)
- CNOT3: intellectual developmental disorder with speech delay, autism, and dysmorphic facies (OMIM:618672, 10/16)
- ACTL6B: intellectual developmental disorder with severe speech and ambulation defects (OMIM:618470, 5/6)
- NDUFA10: mitochondrial complex I deficiency, nuclear type 22 (OMIM:618243, 1/1)
- IFT74: Joubert syndrome 40 (OMIM:619582, 5/5); Isolated Joubert syndrome (ORPHA:475, very frequent)
- SERAC1: 3-methylglutaconic aciduria with deafness, encephalopathy, and Leigh-like syndrome (OMIM:614739); MEGDEL syndrome (ORPHA:352328, very frequent)
- ATP8A2: Dysequilibrium syndrome (ORPHA:1766, very frequent)
- TACO1: mitochondrial complex IV deficiency, nuclear type 1 (OMIM:220110, 2/2)
- PCK1: Phosphoenolpyruvate carboxykinase deficiency (ORPHA:2880, occasional)
- LNPK: neurodevelopmental disorder with epilepsy and hypoplasia of the corpus callosum (OMIM:618090, 3/3)
- SRSF1: neurodevelopmental disorder with dysmorphic facies and behavioral abnormalities (OMIM:620489, 10/15)
- GON4L: Li-Takada-Miyake syndrome (OMIM:621212, 2/2)
- ABCC9: intellectual disability and myopathy syndrome (OMIM:619719, 6/6)
- ITPR1: Aniridia-cerebellar ataxia-intellectual disability syndrome (ORPHA:1065, frequent); spinocerebellar ataxia type 29 (OMIM:117360, 23/26); aniridia-cerebellar ataxia-intellectual disability syndrome (OMIM:206700, 5/6)
- MT-ATP8: Isolated ATP synthase deficiency (ORPHA:254913, frequent); Kearns-Sayre syndrome (ORPHA:480, frequent)
- CRX: Leber congenital amaurosis (ORPHA:65, frequent)
- MYL2: Congenital fiber-type disproportion myopathy (ORPHA:2020, very frequent)
- EN1: ENDOVE SYNDROME, LIMB-BRAIN TYPE (OMIM:619218, 1/1)
- EDEM3: congenital disorder of glycosylation, type 2v (OMIM:619493, 6/12)
- SETD2 (SET domain containing 2, histone lysine methyltransferase): Rabin-Pappas syndrome (OMIM:620155, 12/12)
- GRIN2B (glutamate ionotropic receptor NMDA type subunit 2B): developmental and epileptic encephalopathy, 27 (OMIM:616139, 1/2)
- UBR1: Johanson-Blizzard syndrome (ORPHA:2315, occasional); Johanson-Blizzard syndrome (OMIM:243800)
- MITF: coloboma, osteopetrosis, microphthalmia, macrocephaly, albinism, and deafness (OMIM:617306, 1/2)
- CLTC: intellectual developmental disorder, autosomal dominant 56 (OMIM:617854, 7/12)
- KIAA0586: Isolated Joubert syndrome (ORPHA:475, very frequent)
- ERCC1: COFS syndrome (ORPHA:1466, very frequent)
- SGSM3: autosomal recessive intellectual developmental disorder 84 (OMIM:620401, 6/13)
- PC: pyruvate carboxylase deficiency disease (OMIM:266150, 17/17)
- MORC2: developmental delay, impaired growth, dysmorphic facies, and axonal neuropathy (OMIM:619090, 11/16); Charcot-Marie-Tooth disease axonal type 2Z (OMIM:616688)
- FAR1: fatty acyl-CoA reductase 1 deficiency (OMIM:616154, 2/3)
- DTYMK: neurodegeneration, childhood-onset, with progressive microcephaly (OMIM:619847, 2/2)
- SZT2: developmental and epileptic encephalopathy, 18 (OMIM:615476, 2/2)
- CAD (carbamoyl-phosphate synthetase 2, aspartate transcarbamylase, and dihydroorotase): developmental and epileptic encephalopathy, 50 (OMIM:616457, 1/1)
- DUOX2: Genetic transient congenital hypothyroidism (ORPHA:226316, very rare); Familial thyroid dyshormonogenesis (ORPHA:95716, occasional)
- ARHGEF2: neurodevelopmental disorder with midbrain and hindbrain malformations (OMIM:617523, 2/2)
- EFL1: Shwachman-Diamond syndrome 2 (OMIM:617941, 5/6)
- MLYCD: malonic aciduria (OMIM:248360, 6/9); Malonic aciduria (ORPHA:943, occasional)
- KCNQ2: KCNQ2-related developmental and epileptic encephalopathy (ORPHA:439218, frequent); Epilepsy of infancy with migrating focal seizures (ORPHA:293181, frequent); developmental and epileptic encephalopathy, 7 (OMIM:613720, 1/1)
- NDUFS1: mitochondrial complex I deficiency, nuclear type 5 (OMIM:618226, 3/3); Isolated complex I deficiency (ORPHA:2609, very frequent)
- PACS2: developmental and epileptic encephalopathy, 66 (OMIM:618067, 7/11)
- DLL1: neurodevelopmental disorder with nonspecific brain abnormalities and with or without seizures (OMIM:618709, 6/14)
- PTRH2: neurologic, endocrine, and pancreatic disease, multisystem, infantile-onset 1 (OMIM:616263, 1/2)
